Relations of Homo sapiens ZNF768 in curated interaction databases, through Pathway Commons

ZNF768 interacts with ABT1 (BioGRID) [PMID 33961781]; ADARB1 (BioGRID) [PMID 33961781]; ADARB2 (HPRD) [PMID 17000644]; ALDH18A1 (HPRD) [PMID 17000644]; ANOS1 (BioGRID) [PMID 33961781]; APOBEC3C (BioGRID) [PMID 33961781]; ARID5B (HPRD) [PMID 17000644]; ATL3 (IntAct/BioGRID) [PMID 26496610]; BARD1 (BioGRID) [PMID 22990118]; BCAR1 (BioGRID) [PMID 33001583]; BCKDK (HPRD) [PMID 17000644]; BRD1 (BioGRID) [PMID 31753913]; BRPF3 (BioGRID) [PMID 31753913]; C1QTNF2 (BioGRID) [PMID 33961781]; CCDC137 (BioGRID) [PMID 33961781]; CECR2 (BioGRID) [PMID 31753913]; CENPV (HPRD) [PMID 17000644]; CHD2 (HPRD) [PMID 17000644]; CLK2 (IntAct/BioGRID) [PMID 32296183]; CUL3 (BioGRID) [PMID 35563538]; DDRGK1 (BioGRID) [PMID 32807901]; DOCK3 (IntAct/BioGRID) [PMID 32203420]; EFEMP1 (IntAct/BioGRID) [PMID 28514442, 33961781]; EFEMP2 (IntAct/BioGRID) [PMID 32296183]; EMG1 (IntAct/BioGRID) [PMID 32296183].
ZNF768 interacts with ESR1 (IntAct/BioGRID) [PMID 31527615]; ESR2 (BioGRID) [PMID 29509190]; EWSR1 (BioGRID) [PMID 24981860]; FAM120C (HPRD) [PMID 17000644]; FBLN2 (BioGRID) [PMID 33961781]; FGF13 (BioGRID) [PMID 33961781]; FGFBP1 (BioGRID) [PMID 33961781]; GABARAP (IntAct) [PMID 20562859]; GATA3 (IntAct/BioGRID) [PMID 34591612]; H1-4 (BioGRID) [PMID 33961781]; H2AC11 (BioGRID) [PMID 33961781]; H2AC13 (BioGRID) [PMID 33961781]; H2AC15 (BioGRID) [PMID 33961781]; H2AC16 (BioGRID) [PMID 33961781]; H2AC17 (BioGRID) [PMID 33961781]; H2BC10 (IntAct/BioGRID) [PMID 25281560]; H2BC4 (IntAct/BioGRID) [PMID 25281560]; H2BC6 (IntAct/BioGRID) [PMID 25281560]; H2BC7 (IntAct/BioGRID) [PMID 25281560]; H2BC8 (IntAct/BioGRID) [PMID 25281560]; H4C1 (BioGRID) [PMID 30804502]; H4C11 (BioGRID) [PMID 30804502]; H4C12 (BioGRID) [PMID 30804502]; H4C13 (BioGRID) [PMID 30804502]; H4C14 (BioGRID) [PMID 30804502].
ZNF768 interacts with H4C15 (BioGRID) [PMID 30804502]; H4C16 (BioGRID) [PMID 30804502]; H4C2 (BioGRID) [PMID 30804502]; H4C3 (BioGRID) [PMID 30804502]; H4C4 (BioGRID) [PMID 30804502]; H4C5 (BioGRID) [PMID 30804502]; H4C6 (BioGRID) [PMID 30804502]; H4C8 (BioGRID) [PMID 30804502]; H4C9 (BioGRID) [PMID 30804502]; INO80B (BioGRID/HPRD) [PMID 17000644, 28561026]; IPO7 (BioGRID) [PMID 35271311]; JUN (IntAct) [PMID 25609649]; KDF1 (BioGRID) [PMID 32239614]; KLF15 (IntAct/BioGRID) [PMID 35140242]; KLF16 (IntAct/BioGRID) [PMID 35140242]; KLF8 (IntAct/BioGRID) [PMID 35140242]; KMT2E (BioGRID) [PMID 26678539]; KRTAP10-1 (BioGRID) [PMID 32296183]; LARP7 (BioGRID) [PMID 29845934]; LDLRAD1 (BioGRID) [PMID 33961781]; LGALS9 (BioGRID) [PMID 31995728]; LIN28A (BioGRID) [PMID 33961781]; LTBP2 (BioGRID) [PMID 33961781]; MAGEB2 (BioGRID) [PMID 33961781]; MDC1 (BioGRID) [PMID 22990118].
ZNF768 interacts with MRPS17 (BioGRID) [PMID 33961781]; MYCN (BioGRID) [PMID 35013218]; NDUFA12 (IntAct/BioGRID) [PMID 21900206]; NEIL1 (BioGRID) [PMID 33961781]; NFX1 (BioGRID) [PMID 31059266]; NONO (BioGRID) [PMID 35271311]; NOTCH2 (BioGRID) [PMID 33961781]; NPM3 (BioGRID) [PMID 33961781]; NSG2 (IntAct/BioGRID) [PMID 21900206]; OGT (BioGRID/HPRD) [PMID 17000644, 32994395]; ORC1 (IntAct/BioGRID) [PMID 26496610]; PARP12 (HPRD) [PMID 17000644]; PASK (BioGRID) [PMID 24778252]; PIN1 (IntAct/BioGRID) [PMID 32296183]; PLEKHA4 (BioGRID) [PMID 31091453]; PPP1R10 (HPRD) [PMID 17000644]; PRKN (BioGRID) [PMID 35509820]; PRKRA (BioGRID) [PMID 33961781]; PSPC1 (BioGRID) [PMID 35271311]; PTBP3 (IntAct) [PMID 22575643]; RBAK (HPRD) [PMID 17000644]; RBM34 (IntAct/BioGRID) [PMID 28514442]; RECQL4 (BioGRID) [PMID 29229926]; REXO4 (BioGRID) [PMID 33961781]; RNF4 (BioGRID) [PMID 29180619].
ZNF768 interacts with RPL11 (BioGRID) [PMID 33961781]; RPL13 (BioGRID) [PMID 33961781]; RPL13A (BioGRID) [PMID 33961781]; RPL14 (IntAct/BioGRID) [PMID 26186194, 28514442, 33961781]; RPL19 (BioGRID) [PMID 33961781]; RPL23A (BioGRID) [PMID 33961781]; RPL28 (BioGRID) [PMID 33961781]; RPL3 (BioGRID) [PMID 33961781]; RPL35 (BioGRID) [PMID 33961781]; RPL36 (BioGRID) [PMID 33961781]; RPL36AL (BioGRID) [PMID 33961781]; RPL7A (BioGRID) [PMID 33961781]; RPL8 (BioGRID) [PMID 33961781]; RPLP0 (BioGRID) [PMID 33961781]; RPS10 (BioGRID) [PMID 33961781]; RPS19 (BioGRID) [PMID 33961781]; RPS2 (BioGRID) [PMID 33961781]; RPS3 (BioGRID) [PMID 33961781]; RPS6 (BioGRID) [PMID 33961781]; RPS8 (BioGRID) [PMID 33961781]; RPSA (BioGRID) [PMID 26186194]; RPSA2 (BioGRID) [PMID 33961781]; RREB1 (HPRD) [PMID 17000644]; RSBN1 (HPRD) [PMID 17000644]; SCRIB (BioGRID) [PMID 33961781].
ZNF768 interacts with SDCBP (IntAct/BioGRID) [PMID 32296183]; SERBP1 (BioGRID) [PMID 28695742]; SFPQ (BioGRID) [PMID 35271311]; SGO1 (IntAct/BioGRID) [PMID 26496610]; SLC16A6 (IntAct/BioGRID) [PMID 26496610]; SNRNP70 (BioGRID) [PMID 29802200]; SORT1 (IntAct/BioGRID) [PMID 26496610]; SP100 (BioGRID) [PMID 31753913]; SPTBN1 (HPRD) [PMID 17000644]; SRSF4 (BioGRID) [PMID 33961781]; SRSF5 (BioGRID) [PMID 33961781]; SRSF6 (BioGRID) [PMID 33961781]; STAU1 (BioGRID) [PMID 30948266]; SUMO1 (IntAct/HPRD) [PMID 17000644]; TDRD7 (IntAct/BioGRID) [PMID 24981860]; TIMM50 (BioGRID) [PMID 33961781]; TLR6 (HPRD) [PMID 17000644]; TNNT1 (IntAct/BioGRID) [PMID 21900206]; TRA2A (BioGRID) [PMID 26186194]; TRIM66 (BioGRID) [PMID 31753913]; UBE2O (BioGRID) [PMID 34921745]; UFL1 (BioGRID) [PMID 32807901]; UVRAG (IntAct) [PMID 20562859]; WDR33 (HPRD) [PMID 17000644]; YBX2 (BioGRID) [PMID 33961781].
ZNF768 interacts with ZBTB2 (BioGRID) [PMID 33301849]; ZMYND11 (HPRD) [PMID 17000644]; ZNF174 (HPRD) [PMID 17000644]; ZNF250 (IntAct/BioGRID) [PMID 32296183]; ZNF277 (IntAct/BioGRID) [PMID 20211142]; ZNF317 (HPRD) [PMID 17000644]; ZNF330 (IntAct/BioGRID) [PMID 32296183]; ZNF346 (BioGRID) [PMID 33961781]; ZNF417 (IntAct/BioGRID) [PMID 32296183]; ZNF467 (BioGRID) [PMID 33961781]; ZNF574 (BioGRID) [PMID 33961781]; ZNF592 (HPRD) [PMID 17000644]; ZNF648 (IntAct/BioGRID) [PMID 32296183]; ZNF687 (HPRD) [PMID 17000644]; ZNF835 (IntAct/BioGRID) [PMID 32296183]; ZRANB1 (BioGRID) [PMID 35944360]; ZSCAN12 (HPRD) [PMID 17000644].